Organism: Mus musculus
Source: miEAA, miRTarBase mature

microRNAs (1):
mmu-miR-425-5p

microRNA set: Egfl7
